# SKA1

Organism: Homo sapiens
Source: Harmonizome dataset Pathway Commons Protein-Protein Interactions
Set type: interacting protein
Association: protein-protein associations from low-throughput or high-throughput protein-protein interaction data
Measurement: association by data aggregation

spindle and kinetochore associated complex subunit 1.  (NCBI Entrez Gene Database, 220134)

Genes (174):
ACACA, ACACB, ACTB, ALB, ANXA2, ATXN2L, AURKB, BAG2, BLOC1S6, C1QBP, CAD, CALM1, CAPZA1, CAPZB, CCDC197, CCNB1, CCNB2, CCT2, CCT3, CCT4, CCT5, CCT6A, CCT7, CCT8, CDC42,
CDCA4, CDK1, CENPE, DAZAP1, DCD, DDX17, DDX21, DDX3X, DDX6, DSG1, DSP, DYNLL1, ECH1, EEF1A1, EEF1A2, EEF1B2, ELAVL1, ESPL1, GRPEL1, H1-4, HCFC1, HCFC2, HNRNPA2B1, HNRNPF, HNRNPH1,
HNRNPK, HNRNPL, HNRNPU, HSP90AA1, HSPA1B, HSPA5, HSPA8, HSPA9, HSPD1, IER5, IQGAP1, IRS4, JUN, JUP, KPNB1, KRT1, KRT10, KRT14, KRT16, KRT2, KRT31, KRT32, KRT33B, KRT5, KRT6A,
KRT6B, KRT78, KRT81, KRT85, KRT9, LSM12, MAP7, MATR3, MCCC1, MCCC2, MCM5, MIS12, MKI67, MRPL12, MRPS27, MTREX, MYL6, MYO9A, NDC80, NME2, NRF1, NUFIP2, OGT, PABPC1, PC,
PCCA, PCCB, PCMT1, PPP2CA, PPP2CB, PPP2R1A, PPP2R1B, PPP2R2B, PPP4C, PRDX1, PRDX3, PRDX4, PRPF40A, PRSS1, PSD4, PTK2B, R3HCC1, RAN, RBM25, RBM7, RBMXL1, RECQL4, RPL11, RPL12, RPL14,
RPL17, RPL19, RPL21, RPL23, RPL24, RPL30, RPL4, RPL6, RPL7A, RPLP0, RPLP1, RPLP2, RPS11, RPS14, RPS23, RPS27, RPS27L, RPS4X, RPS6, RPS8, S100A7, S100A8, S100A9, SERBP1, SERTAD4,
SGO2, SIK2, SKA2, SKA3, SMC4, SPC24, STAG2, SUGP2, TCP1, TMPO, TRIM28, TUBA1B, TUBA4A, TUBB, TUBB4B, TUFM, UBA52, UBC, VIM, YBX1, YWHAE, ZBTB21, ZC3HAV1, ZCCHC8

Link: http://www.ncbi.nlm.nih.gov/gene/220134
